MECOM (MDS1 and EVI1 complex locus) (part 4 of 5)
Homo sapiens, GTRD 20.06

Method: at least one ChIP-seq meta-cluster of the factor in the promoter, -1000 to +100 bp from the transcription start site

Bound genes, continued:
METTL13, HSPA9, NUP85, FBXO9, PSMD14, GATM, RNA5SP444, ZNF266, ENSG00000259315, RHOT1, TRIM73, AIRIM, SGK3, ENSG00000279320, SGMS2, PRDX6, IRAG1-AS1, AC009309.1, RNF13, UXT-AS1, PBDC1, MIR609, LINC00173, ASB1, MIR574,
EFNA4-EFNA3, APLF, SEMA5B, CDV3, SLC2A5, ADRB1, ENSG00000255326, CCDC78, AP4E1, PLCD3, CTH, NARS2, RRP12, FH, AL136360.2, SCO1, ATP6V0A2, LINC00426, LOC105374971, SGMS1, CARS2, ZBTB38, PTGES2-DT, DVL2, MYCBP2-AS1,
MTFR1, PLXNA2, SDR39U1, CCR6, PNKP, LHPP, ENSG00000258633, PIK3R6, UBIAD1, PIK3R1, EPB41L5, AC091212.1, C3, PKP3, TRPT1, HMBS, ZNF770, TUFT1, MIR4500HG, PPFIBP1, ABHD13, DUS4L, SEPHS1, AC010761.6, HAPSTR1,
RHCE, ARHGDIA, DUX4L37, TMEM161B, MIR6813, WDR35, SLC45A4-AS1, ZNF160, RNF139, RGS14, STAM2, PPP1R26, RN7SL239P, GOLGA4, ENSG00000249881, ENSG00000225511, RERE, SYNGAP1, LYRM9, BUD31, SERTAD3, MIR3613, PNP, MAP2, ADRA2A,
ZNF195, GSTZ1, FAM81A, PSMD2, CPSF7, TPRG1L, LOC107986277, ENSG00000272869, ZNF433-AS1, NME2, ENSG00000273658, GFI1, GSKIP, ANKS3, EFTUD2, DYNC2I1, AC096536.2, HNRNPDL, AL499627.1, CORO6, SCUBE1, AL450468.1, BCL2L1, TAF1, FAM89A,
SLC25A39, ZBTB2, SFN, PCNX4-DT, AL732314.6, CFAP77, RTEL1-TNFRSF6B, CCL23, FER1L6-AS1, MYL5, ZC3H12A, GLTPD2, CRYZL2P, ACOX3, AC134043.2, ZNF671, EED, BOLA3-DT, MTMR2, UNK, RYK, PSMC5, HERC3, RXFP1, MX1,
KCTD18, MTMR12, COX18, MMP28, MCC, GRK3, KAT7, RABL6, MAPT, MTRFR, DUSP13B, DHRS1, ENSG00000237118, NEK2-DT, ENSG00000267299, ENSG00000256982, RIMKLA, DESI1, TCP11L1, TMEM205, ZNF430, PRKACB, LIN54, ITPRIPL1, COA5,
PPP1R21, KRT8P15, ARL2-SNX15, CAAP1, ZNF789, ENSG00000273812, CDIN1, GZF1, JPX, GRAMD2A, ENSG00000261717, SUCLG1, AC092868.2, FBXL5, AC008572.1, SNORD114-9, STYX, C1orf50, DUX4L17, RUNDC3A, SLC9A3-OT1, LOC391711, AC068724.1, WIPF1, LINC02981,
NOTCH2, COMMD9, DZIP3, ARL5A, LINC00589, CAPZA2, ABCC10, ZNF517, OSGEP, D2HGDH, HMGB1P33, DDX50, TOB1-AS1, FBXW2, LINC00467, TMEM147, CYBRD1, DNM2, ENSG00000176933, MED25, AC023509.3, SGTA, SLC38A4-AS1, ENSG00000264538, HSPH1,
MBNL2, TMEM184C, TTC17, MARCHF8, ACTN1, ENSG00000273345, ULK3, JADE2, ENSG00000256643, ENSG00000230756, TRA2B, PSMB9, ENSG00000242736, SLC2A1-DT, COMMD3, SLEAR, MIR3143, HSPA4L, TRPC1, CERCAM, ZNF410, MRPL44, CSF2, RASGRP3, UBE2V1P4,
PSG11, ZNF219, GIPC2, ENSG00000176659, NCAM1-AS2, RNF8, SLC67A2, LINC01128, ENSG00000196605, CEP19, ZNF737, ENSG00000273297, MRPL32, PRDM2, NKILA, AC011611.2, PRSS2, TPR, PROCA1, RNU6-1084P, ENSG00000223485, GGA1, TARBP1, BNIP2, CACNA1H,
ARSG, FAM174A-DT, USP32, GSK3A, RFT1, AP002770.1, KAT14, ZNRF1, MRNIP, NAV1, PYCR3, RASSF7, DBT, WRAP53, DNAJB7, PMF1, ATP6AP1-DT, C4orf46, ENSG00000124224, ENSG00000250222, FBXO31, REPIN1, EMC1, CNTLN, RNA5SP44,
LENG9, POLR1E, TRGJP1, TERB1, SNX30-DT, MAPK8, MACIR, ATXN2L, PFKFB3, KTI12, CDH23, BDH1, MMRN1, ENSG00000151327, FYCO1, WAC, STARD7, MATR3, LOC105369147, LAMTOR4, EIF3D, ENSG00000235431, DUSP2, ENSG00000159216, COPG1,
RAB12, TTI1, INAFM1, TM7SF3, PELATON, PSME2P3, WNK4, ENSG00000277320, TMX2, ENSG00000283143, TGIF2-RAB5IF, DCUN1D3, ADAM29, ENSG00000004866, RAB31, MYO18A, LETMD1, RB1, ZNF318, ATF2, SMIM35, PRDM4, TRAV8-2, CEP89, NTPCR,
LPAR1, COPS5, TSPAN33, UBE2G2, AGK-DT, AUP1, PARPBP, KRT18, RNU6-919P, RN7SL510P, MTX2, ATP6V0E2-AS1, ENSG00000271918, ZNF771, CLEC2B, BIRC5, DNM3, E2F7, ZNF526, HERC5, ZNF575, ZNF705A, ACP5, ZSWIM7, OSCAR,
SPMIP2, DPH3, CDC7, LOC107984643, POLK, ADTRP, ENSG00000255508, SHB, ZNF687, LINC02846, AC007250.1, ENSG00000111671, LOC105375747, ZNF3, VPS36, TMEM229B, MAP7D1, STN1, ENSG00000272721, PTP4A2, ZSCAN2, MED26, CNRIP1, MGAT3, LOC124900193,
ENSG00000232202, ADORA3, SLC39A3, TMEM14B-DT, LINC01336, MEN1, SPOUT1, FOSL2, VAPA, DENND1B, GRK2, LINC02733, DNAJC19, WDR62, TUBB8P7, UBR1, PGLS-DT, TMEM167B-DT, EIF3M, CYP3A5, IGKV2-30, HSPE1, NUTF2P4, CAPN10, CHD8,
FBH1, MBOAT7, TBC1D8, GLA, ENSG00000230980, EIF2AK1, ATP5MC2, DAPK1, PLEKHA3, OR2V2, RFFL, SDSL, GPX6, RAD23B, NPC2, SLC44A1, TMED10, PRSS12, ENSG00000227540, TLCD3B, CHCHD5, ZNF260, ENSG00000270136, RASA2-IT1, LOC124900558,
SPHK2, ARID1B, CXCL8, AVL9, SARNP, ITGAX, RBM4B, PLEKHF1, ZBTB20, CABLES1, KLHL17, AL359397.1, LINC02982, KAT5, POMT2, ENSG00000267416, IRF9, IL5, AC133065.1, CYB5A, PLEKHA8P1, DLD, FERMT1, ENSG00000258271, FADS1,
ITPRID2, NAGA, RAP1GDS1, PRPF40A, RPGR, LIPE, NEU4, AC087741.1, KDELR1, C12orf43, ZNF462, IFNA2, WASHC2A, SPAG9, MRPS11, SNURF, SRRD, ENSG00000235857, PPRC1, CCDC169, CAVIN2, SACK1A, MLKL, ANKLE1, PANX1,
NDUFA9, FBXO24, TTL, LARS2, ENSG00000215790, LINC00343, ENSG00000233246, SLAIN1, C9orf153, PTRH1, KCNJ2, HEYL, CD86, ATF7, RILP, SETDB1, HBP1, TXNDC11, ENSG00000205360, AC009093.4, DAND5, ZNF724, LAMTOR5, ORAI1, AXDND1,
ENSG00000259863, C1QTNF6, SNORA17A, TEX261, PHOSPHO2, GPR68, ENSG00000258373, ARHGEF7, PTGR2, SACS, ARIH2OS, GJC3, ICAM3, COX7B, ZNF548, ENSG00000260219, MDH1B, ENSG00000255236, LOC124901582, DLX2-DT, MIR875, IFT57, NUP42, RNU1-134P, RADIL,
FMO5, AC090559.2, PDLIM2, ARHGEF33, MAEA, TIMM23B, CCDC88A, SLC39A11, SLC19A1, SUPT7L, ENSG00000166104, ENSG00000266899, AC133552.5, SPPL2B, KCNC4, THSD1, S100Z, MIR4449, CIDEB, ENSG00000236790, SDCBP, CDYL, ENSG00000237389, TECPR2, RBM43,
LINC01278, SEPTIN2, CHERP, DNMT1, NOLC1, TNRC6B, AC022706.1, RELT, STK36, ERMAP, NKAIN1, RAB9A, LINC00484, INSIG1, ENSG00000274605, BLM, LOC101928796, KCTD6, STX5, ENSG00000262633, ZNF71, DUSP18, RRP7BP, PNRC1-DT, LPIN3,
MAGOH, ENSG00000267986, ENSG00000238290, OSBPL9, TYK2, PLA2G4C, RRN3P1, UBLCP1, ODC1, WIF1, CHD2, KLRK1, FAM193B, POU2F2, ENSG00000283445, ATF4, CFAP157, RSAD2, FOXN2, VSIG10L, MIR4515, MUC12-AS1, ISCA2, TMSB4XP4, GAB1,
NBN, LDLRAD4, ZNF516-AS1, TRAPPC12, ENSG00000263884, AL513211.1, CNBD2, LINC00339, JOSD1, BBIP1, GRK4, CR559946.1, SNW1, ZNF69, AL121580.1, HADHA, AP003419.3, ENSG00000250770, ZNF230-DT, OTULIN, DSN1, IDH1-AS1, CDC34, AKAP1-DT, EPM2AIP1,
RHBDF1, SDF2L1, STRA6, MYBPHL, ENSG00000233547, Z98884.1, ENSG00000244300, FOXO4, TYW3, NEK5, NEK4, GNG12-AS1, ACSM3, RNF227, ENSG00000234690, YAE1, AC093871.1, PCGF1, TIPIN, ZNF8, LOC124904039, ENSG00000278982, LINC00853, CA2, SEZ6L,
ENSG00000237004, AL096677.2, CINP, SIGLEC6, SLAMF6, DHRS4-AS1, ABAT, POLR2M, DMRTA1, ROBO3, BTBD1, CNR2, VWA3B, ENSG00000242017, GRIK5, BCL2L2, ENSG00000277599, ENSG00000233825, OTUD6B-AS1, ENSG00000172014, MME, MAP1A, IGLJ5, PAPSS1, SLC30A4,
KATNAL1, ENSG00000261420, ZNF274, ENSG00000267335, CCT5, ENSG00000239641, HSD17B1-AS1, ELOVL2, PPP2R5B, IL3RA, LOC124907725, TRMT11, SLC11A2, ANKRD36C, GNGT2, PPP1R16A, ADCY7, RF02164, ZFAT, NPLOC4, ERCC6, PLTP, AC022784.6, DPYSL2, NOB1,
MEIG1, MS4A4E, FZD4-DT, ENSG00000234233, TMEM208, AP3M2, ARHGEF17, SEL1L3, MOB1A, RN7SKP11, ENSG00000251298, PLBD1, NECTIN1, NMB, EPCIP-AS1, C9orf43, SGO2, ZBTB20-AS5, MTND3P7, RPN1, FCF1P5, NCAM1, IMP4, SLC19A2, ENSG00000248884,
GH1, ENSG00000180385, ABHD14B, KLHL2, AC128687.2, CYBA, OR1F2P, AFG3L2, NF1, AC103952.1, PDSS1, NAIPP3, PRSS27, AL591845.1, ENSG00000272556, NDUFAB1, LOC196469, HNRNPA2B1, WASH6P, CKS1B, TMBIM4, PFKL, APBA3, CETN3, TNKS2-DT,
TMIGD3, MT1F, ABCG5, MS4A8, CDONP1, INSIG2, SMNDC1, CASP4, NME9, FAM184A, AC004241.3, ENSG00000279329, HOXD8, POLR1G, CHN1, DPH7, NTHL1, TLR6, RAD51, ARSK, KANSL3, RRP7A, TAS1R1, BRD2, LINC02609,
SETD9, SLC25A45, AXL, ENSG00000272772, LOC124902453, AC090527.3, PDE7B-AS1, AL512288.1, TUBA4B, IL7, SCRN3, NMNAT1, TRIM46, ENSG00000253395, FAM227B, ENSG00000213904, AQP3, SEC11A, ZBED8, ENSG00000260992, AL354892.1, ENSG00000236255, NDST2, SCARNA2, ENSG00000249786,
ASPHD2, ANAPC2, GLMN, CRY2, TTC38, ENSG00000180105, FIRRM, TRIM2, SHLD3, RXRA, ATG4B, ENSG00000283299, AC004702.1, IL1RAP, RNU6-719P, RHPN1, GLG1, DDX19A-DT, LRRFIP2, MUC6, PPP1R3D, AP000786.1, ULK4, LY6K, FAM86C1P,
TMEM250, DPM3, ENSG00000279613, EVA1B, HSPA4, GNPNAT1, H4C8, AC093734.1, TSC1, KRI1, DUBR, ELOA-AS1, AKTIP, PAK1IP1, TLCD4, H2AC20, ENSG00000273184, ENPP3, AC068831.6, ENSG00000282718, TNRC6C, MT1X, ENSG00000277755, COBLL1, ENSG00000229782,
RPS17P7, ENSG00000256073, GLUD1P3, RNU6-112P, PTPRH, AC007881.3, AC027243.2, FOXRED2, MMS19, UPF3A, ROR1-AS1, HDDC3, SNHG10, ENSG00000258653, ENSG00000264300, GPR180, RBM26, RIN2, VRK1, IKBKB-DT, TRIM34, ANKMY1, DTWD1, ENSG00000268744, FKBP1A,
ENSG00000270673, UNC119B, AC134772.1, OSGIN2, BRD9, ARHGAP9, ZNF408, ENSG00000236519, TTC19, ABHD12, CATSPERG, TFPI2, MIR4727, SIGLEC17P, LINC03015, ITGA6, MIR6823, MED10, PRIMPOL, ZNF768, ENSG00000242444, MYCBP2, HIVEP1, SAV1, WSB1,
SPIN2B, CHURC1, ZNF774, USP13, KBTBD8, ZFAND2A, AC027307.1, DPH5, GPN3, ARL2BP, LHFPL2, MOV10L1, OXR1, ENSG00000266891, LMLN, TPT1, GZMK, ENSG00000261611, SZRD1, ENSG00000270204, ATP23, LINC03011, ENSG00000254699, DENND4A, MTHFD2,
DCUN1D1, STT3B, NOP53, ANXA4, EZH2, DDX6, FUNDC2, MBNL3, PIAS4, CHD1L, AC022182.1, SLC43A3, ACTR3, AL137802.2, ANKRD26P3, SIRPB1, SNORD15A, TNNT1, RRAGB, C11orf71, BAX, ENSG00000280232, SEC1P, WSB2, TMEM116,
RNU6-476P, PPWD1, RNU6-1105P, C14orf93, CFAP276, ENY2, TLE3, ATP8B2, SNORA50C, SPATA17, NQO2, ENSG00000237073, CTNNB1, EIF4A1, WDR31, MT-TE, TATDN1, CIT, AL162724.1, RNVU1-3, MRPS33, COX6B2, METTL9, SNORA7A, NRXN1,
TAPT1, B9D1, MTAP, SAMSN1, ENSG00000245281, BRMS1, PITPNC1, GIT1, AVIL, ENSG00000232104, TRAM2-AS1, ENSG00000279392, CCDC28A-AS1, LRRC1, ENSG00000236269, DSEL-AS1, THRA, NALT1, MAF1, RNF181, MTG2, RPS20, NDUFAF3, NDUFA7, LINC01451,
ENSG00000230290, SPTBN5, BLMH, UBXN8, ELAPOR1, CLUH, ENSG00000275294, ZNF48, SORBS3, OSCP1, SETD3, CCDC25, THSD7A, LINC00652, LINC00605, ENSG00000198738, ACP6, FAM53B, TGM5, CPEB3, MIR378D2HG, MTPAP, ATP9B, SLC28A1, ENSG00000249453,
AC005332.4, EGF, LTV1, AL357140.2, LINC00863, STEAP4, TMEM177, AL138689.1, PIGK, AC008799.2, DGKE, TBX4, AHCYL2, RGS18, SUV39H1, RACGAP1, ENSG00000265257, TMEM44, ITPR1-DT, RFC2, NAGK, HAS3, ATAD1, SMCO2, ENSG00000233203,
COQ8B, MIR3152, RPS26P21, EIF4EP4, ENSG00000230124, AL163953.1, EHHADH, RMP24, RFESD, ENSG00000273618, ENSG00000268133, SLC25A38, ENSG00000260851, HMGXB3, ENSG00000258051, JMJD4, FLT3, IDS, SPATS1, ADGRE3, MED17, LIN28B, UBAP2, CLPP, TMCO6,
SEC61G-DT, CDKL3, SCOC, CXCR1, MRPL13, VLDLR, LYSMD1, ENSG00000279283, RNU6-883P, E4F1, ENSG00000111850, ENSG00000159239, ARF6, IGHMBP2, HAUS5-DT, GFOD1, ENSG00000238061, EARS2, ENSG00000283189, MPLKIP, PDE4A, CCDC150, NCK1, CFAP61, IGKV2D-30,
BX539320.1, AK4, PVT1, SSH1, PSD3, EYA2, MAPK7, CSAD, TMEM144, ZDHHC1P1, KCNQ2, DDX24, RASSF4, ENSG00000268804, TMEM39A, ZNF787, SNRPN, MDH2, ID1, ZFAND3, CEP85L, IGLV9-49, DIS3L2, RAPGEF3, DIXDC1,
UFL1, MYNN, CATSPER4, HOXC-AS2, COX6A1, L3HYPDH, CD53, MALRD1, PPP1CB, FBXW11, ALKBH7, TSNARE1, VEPH1, NXT1, AC067930.1, C16orf46, CTNNA2, ARFGAP2, CCDC142, ENSG00000214534, KBTBD6-DT, PPP1R12A-AS1, RNU4-9P, AC147067.1, ZNF579,
PLS1, STAMBP, SNORD26, SLC9A2, DHX8, ENSG00000234569, ENSG00000250644, AL359258.2, B4GALT1, C11orf96, MOB3B, IRF5, ENSG00000248966, ZFP28, UBE3B, RUSC1, NACA4P, PDK1, LOC105377329, CSKMT, AC008667.3, NQO2-AS1, LINC02166, MNAT1, RNU4-84P,
LINC03140, RNF214, ZFAND5, BLOC1S3, ESYT2, EWSAT1, SGO1, PIGP, CCDC88C, ENSG00000231793, CLDN1, DPCD, MAN2C1, ZNF490, WNT2B, POU2F3, COL1A1, HTR4, C15orf40, MIDEAS, BRD10, LINC00665, MASP1, DNAJC25-GNG10, HSPA13,
AC011840.3, DHRS4L1, POMGNT1, PTTG1, FRY, NEIL3, CAMSAP1, SLC4A11, RHOBTB3, ENSG00000170919, ZNF142, ENSG00000271949, UBALD2, SDCBP2, POLE4, ENTREP1, IQCH-AS1, TINF2, SKAP2, RNASEH2A, CD1C, RNU4-2, RNVU1-31, L3MBTL3, RB1-DT,
MZB1, ABHD8, CCDC171, EP400P1, AQP6, VDAC3, MMP2, AC067817.2, BIN2P2, PITX1, ENSG00000270837, HS1BP3, GTF2IP4, PLA2G4E-AS1, RPL8, ENSG00000273654, ENSG00000233070, RDH14, CGRRF1, SLC25A12, SAP30L-AS1, PDE5A, QSER1, TLE2, ENSG00000279988,
ENSG00000228327, KDM2B, HOMEZ, ZNF235, ENSG00000279066, EPAS1, OTUD1, AC073508.3, ENSG00000254860, CDC23, ARMC8, RNF7, ARMC5, PHIP, PLIN2, LAGE3, B3GNT4, ENSG00000262470, CLPSL2, BCL2L14, SEC14L2, TM2D3, ENSG00000279840, ADAT2, ENSG00000230091,
AHI1-DT, ASAP1, MRNIP-DT, TAF6L, RCAN1, ENSG00000237398, OSTC, PSMB1, AL359764.1, RIPK1, PPIB, LINC02550, LSM6, BIVM, ENSG00000277511, LAIR2, AC027031.2, XPC, ZNF282, EFNA5, PSMC2, KIF15, CDIP1, GARNL3, ENSG00000231398,
EEF1A1, CCL28, MOB3A, PSMD13, AC012150.1, OSBPL8, INTS13, MRPS2, TRIP13, MBD1, LOC105374041, AC015849.2, CDYL-AS1, CACFD1, ODAD3, RTTN, SERBP1, FBXL4, FOS, AC004895.1, ENSG00000196951, ACTR6, CSTF2, TMEM219, TRAPPC4,
FAM86KP, VWF, CRYBG3, BCR, ANKRD35, DCAF10, C6orf52, GNG5, ZBTB24, RAVER1, SEC16A, ENSG00000233766, LOC646548, ZNF684, MT-TR, SPATA2, OXLD1, KLRC3, SPINK4, LTBP3, ENSG00000232793, MRPS5, WNT5B, KRT8, FHDC1,
NFX1, ENSG00000228798, IZUMO4, MYO1E, AP001062.2, GIPR, MAPK6-DT, ENSG00000224358, SOCS3, PPAT, LINC02389, UTP4, DVL1, KLHL5, PTPRC-AS1, ENSG00000250609, ENSG00000243044, PGM1, AC098850.2, DGAT2, LINC02099, TOLLIP, ADRA1D, AL354794.1, SDHAF4,
CCDC159, GJB3, ENSG00000232022, USP38, JMJD7, PPP1R3B, GTSF1, ENSG00000237138, RALGAPA2, RBIS, ENSG00000232504, AL445685.1, PCF11, RBM39, DCAF17, CHD4, GLE1, CYTH1, TTLL1, SMO, MCRIP1, FLOT1, NCAPD2, CENPW, ENSG00000231909,
AL160291.1, B4GALT4, CSE1L-DT, MGST2, MFAP3, GRHPR, AC007384.1, ZNF354B, NCOA6, AC009118.2, RN7SL833P, ZGRF1, DNER, JAGN1, TRIM11, TTC14-DT, GATB, NRDE2, OAZ3, TRABD, MRPL30, NOMO2, AC108488.1, USP12, GNL2,
CYB5R1, ECSIT, SMIM30, YIF1A, NUDCD1, ENSG00000224157, HK2, GDI2, TCTN3, ENSG00000261202, MICOS13, IFI30, PIK3R5-DT, AC087190.2, ENSG00000279114, RN7SL187P, PIWIL4, FKRP, MIR5695, C2orf42, LONP1, TUBA4A, BROX, ISG20, PYROXD1,
ENSG00000272524, IRAK4, TDRD3, PSMA6, ADD3, NOL12, DSTN, USP4, ENSG00000258881, IFT74, ENSG00000283549, LARP1BP2, ENSG00000272645, LYVE1, RAET1E, PHF10, GALNT14, MIR1205, CCDC33-AS1, MIR1255B1, ENSG00000249673, PDP2, LOC117779438, SF1, TRAPPC14,
AL391834.2, ENSG00000250409, PPIP5K2, ENSG00000253434, MRFAP1L2, AC093879.2, LINC02757, AL157888.1, EPS8L1, SHANK2-AS1, SIGLECL1, TRIM37, RGMB-AS1, NUDT15, SF3B3, EIF2AK3, DNAAF1, SLC1A4, PHC2, ENSG00000273674, RN7SL88P, FARS2, MIR153-1, AC127521.1, LOC124905170,
LOC107984010, TXN2, ENSG00000250159, AC103724.3, FANCI, SH2D7, RDH5, HERC2P2, ENSG00000259709, GUCY2D, ENSG00000260870, KDSR, OLIG2, NOTCH1, ENSG00000237054, GLRX2, SMIM24, STXBP1, CPA1, COX10-DT, NDRG1, TAGAP-AS1, ENSG00000261606, SLC25A32, SUMF2,
CSTF1, MRPS34, ENSG00000259687, KMT2A, ING2, ALG1L9P, ALDH18A1, GALNTL6, PRORSD1P, NECAP1, ENSG00000233108, LINC00327, AL136099.1, SEPTIN5, AL355490.2, LOC100996437, NDUFS8, KPNA4, ZNF84, LOC105370489, UGP2, WDR74, BTN2A3P, DNAJC16, RIC8B,
PCBD2, RAPGEF4, PATL1-DT, ZNF529, AGO4, MEF2D, ICA1, PTX3, RSL1D1, CIBAR1-DT, ENSG00000263307, SLC25A35, AC034102.6, ENSG00000271857, ENSG00000278106, IPO7, ENSG00000248993, XRCC4, HYLS1, CXCR2, UBXN2B, EXOSC10, PLXNC1-AS1, TRAPPC6B, GOLGB1,
FAM151B-DT, AL451085.1, AC025283.2, PSMD8, FCRL2, DUX4, LINC01806, CEP135, ZNF442, VPS13B, ENSG00000223741, KCNK5, LINC00112, ALPL, ENSG00000266978, HOXA1, HENMT1, AC020978.5, KLHL35, LINC00513, SIGLEC14, NUMBL, GNPTAB, KLHL27, CEP78,
KBTBD6, AAK1, AL358933.1, TAF12, KRT18P12, SELENOF, SKA2, AC073342.2, ENSG00000279601, AC090948.2, TULP1, CDH13-AS2, SP100, ENSG00000248916, RPS10, RBBP5, CYP1A1, AMDHD1, EMG1-1, NUDT21, DCAF13, ZSCAN21, CLCN3, ASNSD1, AP003385.3,
MARCHF6-DT, ETFDH, PEDS1, CNP, RGL2, MCM9, ENSG00000279803, UNC13C, AL031848.2, DRC7, MIR27A, ENSG00000233236, RALGAPB, ENSG00000224897, LINC02569, ATF7IP, CCDC97, SLC66A2, ZNF821, PBLD, EIF4H, AC124798.1, SLC26A9, CFAP161, MMP15,
GTF2F2, CBY1, TRAJ23, MSN, EID2, DDHD1-DT, ZNF592, LGALS2, TXNDC12, RAD23BP1, ENSG00000243494, ARRDC3-AS1, ENSG00000271538, SLC30A5, TMOD3, ADGB, XKR9, AP003419.2, XTBD1, FSD1L, ULBP2, THOP1, SNX21, ENSG00000256044, ATRNL1,
GRAMD1C, ENSG00000262660, EMP3, TMEM9, ENSG00000231547, MTHFD2L, RPS15AP29, EHD3, AC006116.5, ARHGEF19, PPP6R2, WDR73, SHOC2, DENND6A-DT, GLYCTK, EGLN3, ZNF79, HDAC5, MCTS1, SMARCB1, VPS29, PXYLP1, RASGRP2, TNFRSF10C, ZNF280B,
HNRNPH2, HCST, AMOTL2, CIP2A, ENSG00000178082, PDGFA, AL645941.1, CSGALNACT2, LOC124904478, UBE2Q2, RNA5SP440, EEF1D, STAG3L4, EVI5L, CYRIB, NELFA, ENSG00000250061, MCU, AC007029.1, CCT3, GMPPA, AL135905.1, ALG6, RHCG, ENSG00000279470,
RASSF2, DGAT2-DT, TSEN15, CCT7, PARK7, ENSG00000243440, LIFR, ZNF785, TEX30, ENSG00000279860, RPS29, CTSK, PTPN6, AL353801.3, CDC37L1-DT, KAZALD1, PRRT4, LTC4S, AL121890.3, HYCC1, ODF2, CPNE1, CPXM1, MTG1, GRAMD2B,
NDUFS6, GSS, HDAC6, JUNB, SLC39A6, ENSG00000249372, AC091271.1, LEPR, LINC01411, G3BP1, KCNH1, SYNE1, TP53I11, SMC3, EIF4G1, FAUP4, MBP, VTI1A, MIR1284, AC100791.2, ENSG00000280178, ENOPH1, HPGD, MRPL48, ENSG00000228791,
SLC38A11, IGSF23, ENSG00000280138, MATCAP2, HHIPL2, ZCRB1, MRPL27, SLC25A51, MPHOSPH9, MAML1, MS4A3, DCBLD2, ENSG00000259003, AC025580.3, MICB, COPB2-DT, TPRKB, RAB5B, KIFBP, BHLHE41, ABHD1, GJB2, LOC105374593, ENSG00000225558, ENSG00000258311,
SPMIP4, SEMA4F, MICA, TNFSF9, PLAGL1, KMO, RUFY2, RPE, ZNF860, FAM168A, NRIP3, STAU2, ZCCHC4, SLC2A14, PIGX, PRRG2, PIAS1, ENSG00000258999, SLBP, ENSG00000226200, ITPR3, SLC25A3, CDC26, PLPBP, RN7SL698P,
TET3, GFM1, SLC25A6, EPCAM, ENSG00000233848, CYTH4, CAB39, TPP2, SPATC1, TPD52L1, EHMT1, RABEP1, ENSG00000248092, H3C1, AZU1, NUP50-DT, AP005436.2, ARHGEF37, RASGRP4, CHTF18, RBSN, AC239799.1, GUSBP2, MIR5583-2, TDP1,
AC245140.2, ETS1, TRNT1, UBE2L5, FXN, CISH, RAMAC, ENSG00000253288, APOBEC3D, CHCHD2P1, MYL6B, AL352984.1, MTA2, CA12, DNM1, PPP3CA-DT, LOC124900564, PARVG, ENSG00000268400, XRN2, AC005785.1, FAM199X, FAM217B, ENSG00000260326, CEP76,
CXXC5, ERCC3, AC005540.1, GIHCG, AC068389.2, ENSG00000279086, EBLN3P, KLHL8, MTARC2, ENSG00000249249, RBM8A, WDR7, WDFY3, ZNF81, CCNB1IP1, RN7SL385P, NARS1, ENSG00000227925, CROCC, LINC01972, SLC16A5, TMEM68, AL450468.2, NHLRC1, PSMD7-DT,
ITGAL, TRIM28, SPEN, RPP21, PECAM1, AC074327.1, EIF4E, CENPS-CORT, YY1AP1, LOC124900430, ANKRD36B, TBC1D14, LY86-AS1, CD3E, LINC02174, FIRRE, AC096920.1, LINC02028, LOC101928881, COX20, HTD2, MIR4470, ENSG00000228242, HS2ST1, PRSS36,
LINC02288, AC084346.1, ENSG00000213697, AC098614.1, ENSG00000269859, ARNT2, IFNWP19, SNORA16A, AP002815.1, RAB17, AL669970.2, ZNF34, MAP4K4, CACTIN, PRKAR2A, RN7SL784P, DENND6A, RSPH1-DT, ACOT8, OR51Q1, CSF2RA, LOC124904769, CYTIP, RGS5, BTNL12P,
CDKN1A, ARID2, ENAH, ENSG00000253605, ENSG00000228265, ENSG00000248503, Y_RNA, MFAP1, AP001626.1, PRPF40B, TIGD4, RPL11, TOLLIP-DT, CATSPER2P2, ADAM19, MEIS1, NBPF1, ENSG00000230428, SLC17A3, ENSG00000220804, LINC02018, PIH1D2, NARF-AS2, KSR1, PTGES2,
TPCN1, RAB11A, MT2A, FLT4, HIF1AN, FRG1-DT, IPO13, NEK9, ENSG00000279817, ACADS, GEN1, PPAN, SIKE1, AL139286.2, RAD17, SNORA14B, PACS2, NEB, ODR4, AC108134.3, AC093152.1, KIAA0087, LINC02139, CENPU, AC011747.2,
BTK, SNRPB2, SLC35E3, CRELD1, TRPS1, YEATS2, LOC105370777, MTCO3P38, NDUFAF7, ENSG00000235988, MTND4P16, WHRN, LOC101929532, AL158832.1, ARFGEF2, ENSG00000241622, BCL2L11, SAP18P1, SDCCAG8, CFP, MAGOHB, ENSG00000242073, ENSG00000230438, NAGPA, FEN1,
UBP1, C9orf78, PDPK1, ARHGAP12, CNDP2, HMOX2, IL6ST, ZFYVE27, HABP2, PDZD2, GMFB, ENSG00000270332, FAU, PNMA1, SMG1P3, OTUD5, ZNF549, ACTR8, GATA3-AS1, NDUFAF6, NDFIP2, CAMK2N1, GNA12, ENSG00000232736, MIR4477B,
ALKBH4, UEVLD, RHPN1-AS1, CFL1P1, GOLGA1, MCM6, RAET1K, PDXDC2P, CELF1, DHX29, LRRC27, AL683807.2, PEX2, GCNT1, RHEB, GPR34, AC120024.1, DCAKD, ENSG00000256100, RFX3, NAT14, ATP5MGL, PRANCR, EAF2, CNTNAP2,
ENSG00000279939, VPS50, TMEM178A, CES2, FAH, CGGBP1, FZD8, AL157832.1, NTNG2, SLC4A1AP, ADIPOR2, SYT8, GNAI3, ENSG00000258957, COPS4, INTS10, RFNG, ETV5, THAP12, ENSG00000267322, ZNF519, MED13L, PIM1, MYO3B-AS1, BTN2A1,
IFITM2, PXMP2, SH2B1, LMNB1, TMEM106B, PHAX, RBM7, MEX3C, SLC12A4, NPHP3-AS1, ZWILCH, EGR3, PDCD6, TMEM267, SLC25A19, ENSG00000250622, FPGT-TNNI3K, AKT2, LOC105369885, GRHL2, QTGAL, ENSG00000268997, CDK7, TSPOAP1, YTHDC2,
AL353732.1, GNRHR2, AC008149.1, SNU13, LIPH, NFATC3, FBXO41, LETM2, MPC2, CYP4V2, SOD2, TATDN3, AP001267.1, SMARCA2, LOC124900414, SNORD14E, BHLHE40-AS1, ENSG00000167459, CALCOCO1, TAX1BP1-AS1, CLASP1, SNORD25, SPECC1, PCOLCE, AKR1A1,
CCDC138, CFAP298, WDHD1, BFAR, IL12A, LCN15, GNB3, FAM124A, PACSIN1, ENSG00000273155, PNISR, RASL10A, IRAK3, ADAT3, ZSCAN20, SELPLG, ABCG1, CIB3, SLCO4C1, ENSG00000225746, ENSG00000272446, RNU6-881P, PRODHLP, HSH2D, PYCARD,
EPRS1, BCOR, GLTP, PLSCR2, LYN, ENSG00000234695, ENSG00000270849, TCEA1, WDR7-OT1, COQ7-DT, ST8SIA5, AP002856.3, NUDT1, ENSG00000271711, MIER2, EXOSC5, COLQ, ADGRV1, LIPT2, ALDH8A1, ENSG00000226028, RPL22L1, CLK3, ANKS1A, ENSG00000248696,
SELENOT, BMP6, TXNDC16, PDE6D, FDXR, DNTTIP2, POLR3B, AL121989.1, PSTK, STX3, TLN1, METTL5, ENSG00000257169, DDX21, CCDC18, AC025566.1, ENSG00000227508, CEP20, STMP1, SEMA4D, RN7SKP175, ENSG00000279172, LINC02873, IMPA2, PPARGC1A,
ENSG00000246889, AC117498.1, AC091965.1, UBR5, LINC02482, HOXA-AS3, PYCR2, ACE, COX5B, CCNC, GSTA9P, ZBED5-AS1, ZNF7, PXMP4, HMGCR, PSMB8, MS4A7, AL133396.2, STARD9, CSRP1-AS1, ICAM5, ENSG00000283117, ENSG00000258082, ENSG00000200488, GSDMA,
ENSG00000281760, CYP4F12, CD33, ENSG00000231471, AC127496.5, PIGS, EMC9, HFM1, INO80C, TRMT2A, PIMREG, MCMBP, DCAF5, AL021578.1, LRP6, ENSG00000246263, HSP90AB1, MTMR10, ESCO1, MIR933, TMED7, GDPD1, AC109322.1, SSPOP, RHOBTB1,
LGI4, TCIRG1, CGN, AC040174.1, CHGB, DHFR, NKAIN4, CTIF, USP16, RPS8, VPS13A-AS1, MT-ND4L, PPP3CC, ZNF175, DUSP23, JMJD6, SUSD1, PLOD2, KF456478.1, CAPN12, TOM1, GDPD5, AC009133.4, TWF1, GAL3ST3,
TPCN2, ARPC4-TTLL3, ENSG00000241640, CEP170, GOSR2, TBX3, SLC25A27, COIL, CRYM, ATP5ME, NAMPT, RBM20, TMPO, ENSG00000233870, ZNF892, HLA-DOA, EXOC4, AKR7A2, HCG20, LYAR, ENSG00000280129, ZBED3-AS1, SAAL1, HSD17B7P2, JMJD1C,
KLF10, ZMYM5, SDHAP2, ARHGEF11, AC006504.7, CCNL2, ENSG00000269095, RETREG2, PNPLA6, ACOT9, ABHD10, ST7L, RBAK, AC093503.2, OCSTAMP, COL13A1, TM4SF5, ANG, RNF113A, COMMD5, SLFN11, PTCD2, SPRED3, TAF6, PPP1R7,
PCGF3, SARS2, ACYP2, TMEM71, WDR59, PARP6, DYNLL1, SWAP70, CEBPG, ZSCAN32, ARIH2, LINC01258, USP40, YLPM1, ENSG00000272980, ENSG00000250299, NISCH, PRIM2, TRBV11-3, NIPAL1, SSTR1, LMAN1L, PSME3, THADA, LINC00886,
CNST, S1PR4, H1-9P, AC011468.5, PFN1, IKBKE, AP000769.2, NLRX1, TTLL13, TEKT5, ENSG00000267059, LIMD2, SUPT3H, DTWD2, GM2A, C1orf216, MIR199B, FBLN7, E2F4, CMA1, UQCC2, PLAU, CDCA2, SLC16A6, DPP9,
SSUH2, H4C4, SNX10-AS1, LRRC74B, PPID, INIP, KMT2C, SLC45A4, LINS1, ETS2, ERI1, DGCR6L, PPP1R13L, SDHAF3, ENSG00000261220, AC087292.1, PRKAR1A, ADAM32, DDX55, OS9, MTIF3, SSR4P1, ABHD18, SHMT1, FAM114A2,
RNASE6, RPS24, HRAS, CEBPA-DT, CDC6, PFKFB4, AL392172.1, SAPCD2, USP17L24, RABGAP1L-AS1, ENSG00000271855, CHKA, ABLIM2, ISL2, HAUS1, LPCAT1, SMU1, RAB11B, KRT7, SPG21, AC013565.3, RANGAP1, MEMO1, OGT, CHD1,
ANKMY2, COL19A1, FMNL1, ENSG00000250309, KLRG1, ZNF16, PABIR3, STARD6, ENSG00000233695, TMEM258, SLC7A4, ENSG00000272663, SLC17A5, NDUFV2-AS1, ENSG00000230337, CAPNS1, SLC7A2, CACNA2D4, ANKRD40, SCARF1, AC012358.3, C17orf75, TMEM259, ERCC6L2-AS1, AC068389.1,
ANAPC5, RHOQ, AC007922.1, LINC01366, ENSG00000241738, RAD21, AC012368.1, IL18R1, ARK2N, ZPBP, ENSG00000249669, GLRX5, ITGAV, CDC42, ETNPPL, ZNF614, TAPBPL, PCYOX1L, HACE1, ZNF497, FKTN-AS1, AC099541.1, NACC1, JAML, ENSG00000255276,
RARS1, C4orf36, SOCS7, AC069209.1, PKIG, TNPO3, ASIC1, ZNF837, MIR4453HG, MIR760, LINC01779, RXYLT1, MARK2, FAM204A, CCDC38, SCARNA6, ZBTB7C, PYGO2, MLC1, COXFA4L3, ENSG00000254027, NOP2, ENSG00000231170, NOL9, ENSG00000254064,
MTIF2, TRIM23, YKT6, AL137246.2, NBEAL2, ENSG00000248394, SMIM14-DT, C3orf86P, HBEGF, ERMP1, PARL, MIR23A, MYLK, CLVS1, AC099343.2, ZNF593, RNA5SP155, RPP25, AC130343.2, RARA, COG3, RNF25, IKBKB, FZD6, OSBP2,
RPL4, MIR5002, ENSG00000267477, ZDHHC21, PLA2G6, AC111194.1, ENO1-AS1, PEX26, MANSC1, USP28, LOC105375924, ENSG00000255379, ENSG00000266036, ENSG00000283201, ANKRD40CL, NPRL3, AL133355.1, ARL11, AC005523.1, ADAM28, CLIP4, TSACC, PRUNE2, C19orf73, SNX5,
FBXO48, APOBEC3C, SULT1C2P2, CYTOR, NUP62, MIR4422HG, SPAG7, CCR7, RHOA, AC010198.1, NOPCHAP1, VXN, UNC50, FTH1, LRRC41, MARS1, PCYOX1, LPGAT1, AL133330.1, RDX, ENSG00000245261, ENSG00000249307, SLC12A5-AS1, ENSG00000228236, NTS,
EPB41L2, MEG3, NFYC, LOC124902062, CDC16, RNU5B-1, AL512625.2, MIR3158-1, TGS1, RGL4, CLPSL1, TFB2M, GALNT12, GSPT1, TMEM135, POLR1C, ENSG00000225585, ZNF429, ALG10, NFE2L2, SMG8, DAB2, HCK, C1orf198, ENSG00000267001,
LRFN4, MEGF9, C1S, FZD2, EXOSC8, AC133550.3, RANBP1, SNRNP27, POLR2H, EEF1A1P23, FDX1, MAN2A2, ENSG00000205794, DDX11-AS1, NDUFB11, PDCD2, SLC41A3-AS1, SIRT7, ALKBH6, DCUN1D2, NAGLU, TRIM59, MAP3K7CL, PRCC, PERP,
ERCC6L2, GINS4, NHP2, NAA38, EIPR1, TTC28-AS1, KCTD21, ANKRD55, ENSG00000235790, TSC2, ENSG00000253133, AC064805.1, HK2-DT, DDX20, DNAH6, KDELR2, AC004917.1, MBLAC2, FAM86EP, METTL23, ENSG00000242337, ENSG00000242147, ENSG00000226149, RNU6-332P, ADAMTS7P4,
NAP1L4, CUTC, UTS2B, NANS, LOC124900275, TMC8, KXD1, DCTPP1, ENSG00000272969, ALG11, AL158211.3, G2E3, ZCCHC9, COPS7A, ATP6V1D, SMG7, ZC3H10, PRH1-PRR4, PRPF31, RCE1, ZEB1, H2BC15, IGLV1-40, ENSG00000281039, AC079684.1,
ENSG00000232603, ENSG00000281808, ZDHHC13, LINC02125, CENATAC, VPS35L, FGD5-AS1, DENND1C, BEST3, GAN, MVK, THOC6, ENSG00000228801, ANKRD63, ENSG00000273129, ENSG00000270712, RRM2B, CSRNP1, ENSG00000237980, ENSG00000186854, TERC, KRCC1, SAMD8, KCNK16, PDE4B,
AC136475.9, IQGAP2, ZNF704, TBC1D9B, RAB11B-AS1, SGPP1, INSR, ING5, ABHD11, HARS1, ESPL1, SPOPL, DUSP6, PSMD5, PHB2, ENSG00000186301, EPDR1, ZNF638, PTER, DCPS, ICE2, TCAIM, CLN3, SNRNP48, AL356019.1,
COL20A1, STEAP3, DLGAP4-AS1, OCRL, CHRNB4, SDHB, AC127522.1, PRSS57, ZNF426-DT, CD163L1, MAGT1, DRAM1, ENSG00000279993, THY1, ESRP2, CCDC90B, LZTS3, GALNT8, P4HA2, ENSG00000224988, CCDC85C, KLHL36, AC127024.4, UBQLN4, LINC02739,
FAHD1, CPOX, GRHL3, RNASE2, LIX1L, FNIP2, CSNK1E, POMP, NPPA-AS1, IL10RB, EDC4, ANKRD36BP2, ETNK1, RPL13P5, PGM2, LAP3, EGFL7, ELOF1, EIF3I, AC016405.2, NRBP1, ENSG00000251161, METTL25, P2RY1, SMIM15,
CCDC14, CENPS, NFE2L1, LMO7, ENSG00000262879, WARS1, GSE1, MRPL55, LRRC75B, ENSG00000236409, AL078605.1, PLXND1, SLC9A9, DENR, ENSG00000228209, ENSG00000204872, PARD6A, ENSG00000206120, ITGB1, PHLDB1, TAMM41, CCT6A, MIR556, ZC3H7B, SIRPA,
FAM216A, LINC01011, TTC34, MRPL35, TRIM5, LOC105379311, VTI1B, RTF2, RBPJ, C5orf24, MAST4, BPHL, TRIM3, AOPEP, HAUS2, CDR2-DT, CDKN2C, PREX2, CCSER1, DZIP1, PSMD3, CARNMT1, ENSG00000227160, RANBP2, AC104461.1,
XIAP, P2RY11, ENSG00000283366, ENSG00000180610, BANP, RPS28, TRIP10, MED16, NECTIN2, SLC60A1, LNC-LBCS, MPND, THAP1, PDLIM7, AAAS, SLC7A7, SPESP1, ENSG00000225402, RNA5SP492, SLC41A3, CCZ1P1, PHF12, CREB3, AP001267.4, EVI2A,
ETAA1, SS18, KCNG3, KRTCAP3, CDK2AP1, ZFHX3, SBNO1, ENSG00000250767, ENSG00000255663, ASXL2, YRDC, FLT3LG, ENSG00000259953, AC104667.1, CCDC28A, UBE4A, AC126696.1, TRMT44, UBE2V1, PTP4A1, ENSG00000245910, CCDC92, AL358790.1, AC093523.1, ARMH1,
PRAME, CDC42EP3, LOC124903422, EXOC3, ZNF475, MIR3199-2, RNF141, MAMDC4, MINDY2-DT, SRFBP1, UBR3, NFATC4, CDH26, ENSG00000273249, RAP1GAP2, CYP4X1, PIGM, CCNYL1, ENSG00000271525, LINC01826, AKAP10, AL357127.1, RPL21P24, FAM114A1, SRA1
